GO0006273 lagging strand elongation
Mus musculus, miEAA, miRWalk GO mature

microRNAs (5):
mmu-miR-124-3p, mmu-miR-133a-3p, mmu-miR-1a-3p, mmu-miR-206-3p, mmu-miR-30e-5p
